Set: hsa-miR-342-5p
Species: Homo sapiens
Database: Harmonizome dataset TargetScan Predicted Conserved microRNA Targets
Link: http://www.targetscan.org/cgi-bin/targetscan/vert_70/targetscan.cgi?mirg=hsa-miR-342-5p
Set type: microRNA
Association: target gene-microRNA associations predicted using conserved miRNA seed sequences
Measurement: association by computational motif search

Genes (106):
- XIRP1 (xin actin binding repeat containing 1)
- FYCO1 (FYVE and coiled-coil domain autophagy adaptor 1)
- SH2D3C (SH2 domain containing 3C)
- INPP5D (inositol polyphosphate-5-phosphatase D)
- SYNPO2 (synaptopodin 2)
- SYNGAP1 (synaptic Ras GTPase activating protein 1)
- UQCRB (ubiquinol-cytochrome c reductase binding protein)
- TEX19 (testis expressed 19)
- GAL3ST3 (galactose-3-O-sulfotransferase 3)
- KIAA1328 (KIAA1328)
- ZSWIM4 (zinc finger SWIM-type containing 4)
- ARAF (A-Raf proto-oncogene, serine/threonine kinase)
- ANKRD52 (ankyrin repeat domain 52)
- LRCH1 (leucine rich repeats and calponin homology domain containing 1)
- SRRM4 (serine/arginine repetitive matrix 4)
- TIMM17B (translocase of inner mitochondrial membrane 17B)
- FXYD7 (FXYD domain containing ion transport regulator 7)
- HDAC8 (histone deacetylase 8)
- CFL1 (cofilin 1)
- SOX12 (SRY-box transcription factor 12)
- IGF2 (insulin like growth factor 2)
- BCL2L1 (BCL2 like 1)
- PXN (paxillin)
- DLG4 (discs large MAGUK scaffold protein 4)
- CCAR2 (cell cycle and apoptosis regulator 2)
- SCMH1 (Scm polycomb group protein homolog 1)
- RNF26 (ring finger protein 26)
- PTPRO (protein tyrosine phosphatase receptor type O)
- SFXN5 (sideroflexin 5)
- SZRD1 (SUZ RNA binding domain containing 1)
- SIX3 (SIX homeobox 3)
- CADM4 (cell adhesion molecule 4)
- DNTTIP1 (deoxynucleotidyltransferase terminal interacting protein 1)
- PSAPL1 (prosaposin like 1)
- AMIGO1 (adhesion molecule with Ig like domain 1)
- MRTFB (myocardin related transcription factor B)
- TMEM255A (transmembrane protein 255A)
- EIF2S1 (eukaryotic translation initiation factor 2 subunit alpha)
- DLX4 (distal-less homeobox 4)
- PPP1R12C (protein phosphatase 1 regulatory subunit 12C)
- UBALD1 (UBA like domain containing 1)
- FURIN (furin, paired basic amino acid cleaving enzyme)
- SLC45A3 (solute carrier family 45 member 3)
- CRTC3 (CREB regulated transcription coactivator 3)
- COPS6 (COP9 signalosome subunit 6)
- PLEKHA6 (pleckstrin homology domain containing A6)
- SLC2A4 (solute carrier family 2 member 4)
- PCDH1 (protocadherin 1)
- MAP1LC3A (microtubule associated protein 1 light chain 3 alpha)
- ACVR2B (activin A receptor type 2B)
- MMP16 (matrix metallopeptidase 16)
- NFIX (nuclear factor I X)
- SUN2 (Sad1 and UNC84 domain containing 2)
- C1orf21 (chromosome 1 open reading frame 21)
- CNIH2 (cornichon family AMPA receptor auxiliary protein 2)
- NRXN2 (neurexin 2)
- CPLX2 (complexin 2)
- HNRNPUL2 (heterogeneous nuclear ribonucleoprotein U like 2)
- RALGPS1 (Ral GEF with PH domain and SH3 binding motif 1)
- SCN2B (sodium voltage-gated channel beta subunit 2)
- ATP1B2 (ATPase Na+/K+ transporting subunit beta 2)
- EEF1A1 (eukaryotic translation elongation factor 1 alpha 1)
- OTUB1 (OTU deubiquitinase, ubiquitin aldehyde binding 1)
- RAB3IL1 (RAB3A interacting protein like 1)
- CISD3 (CDGSH iron sulfur domain 3)
- ZNF512B (zinc finger protein 512B)
- COX10 (cytochrome c oxidase assembly factor heme A:farnesyltransferase COX10)
- FZD8 (frizzled class receptor 8)
- OXSR1 (oxidative stress responsive kinase 1)
- UBE2W (ubiquitin conjugating enzyme E2 W)
- ZBTB7A (zinc finger and BTB domain containing 7A)
- HUWE1 (HECT, UBA and WWE domain containing E3 ubiquitin protein ligase 1)
- NCDN (neurochondrin)
- CASKIN1 (CASK interacting protein 1)
- TP73 (tumor protein p73)
- SMG5 (SMG5 nonsense mediated mRNA decay factor)
- TNFAIP8L2-SCNM1 (TNFAIP8L2-SCNM1 readthrough)
- SCNM1 (sodium channel modifier 1)
- PSMD9 (proteasome 26S subunit, non-ATPase 9)
- ZFHX2 (zinc finger homeobox 2)
- FBXO46 (F-box protein 46)
- RNASEH2C (ribonuclease H2 subunit C)
- AGAP2 (ArfGAP with GTPase domain, ankyrin repeat and PH domain 2)
- MAZ (MYC associated zinc finger protein)
- DDA1 (DET1 and DDB1 associated 1)
- MAP1A (microtubule associated protein 1A)
- IGFBP5 (insulin like growth factor binding protein 5)
- ENG (endoglin)
- SHB (SH2 domain containing adaptor protein B)
- NFIA (nuclear factor I A)
- AAK1 (AP2 associated kinase 1)
- ZNF385A (zinc finger protein 385A)
- BACE1 (beta-secretase 1)
- PBX2 (PBX homeobox 2)
- PDE1B (phosphodiesterase 1B)
- NPTXR (neuronal pentraxin receptor)
- RAP2B (RAP2B, member of RAS oncogene family)
- STX1B (syntaxin 1B)
- ATXN7L3 (ataxin 7 like 3)
- LIMD2 (LIM domain containing 2)
- SAP30BP (SAP30 binding protein)
- CNP (2',3'-cyclic nucleotide 3' phosphodiesterase)
- ZNF592 (zinc finger protein 592)
- ANTXR1 (ANTXR cell adhesion molecule 1)
- AMOTL1 (angiomotin like 1)
- PTGIS (prostaglandin I2 synthase)
